Gene set: Age-related cognitive decline
Species: Homo sapiens
Database: Enrichr library DisGeNET
Set type: genes associated with a disease
Resource: https://www.disgenet.org

Genes (12):
APOE, APP, BDNF, BMAL1, CLOCK, CSF2, ESR1, ESR2, LAMC2, LRP2, PER2, SOD2
